Organism: Homo sapiens
Source: Harmonizome dataset Klijn et al., Nat. Biotechnol., 2015 Cell Line Gene Mutation Profiles
Set type: cell line
Association: gene-cell line associations by mutation of gene in cell line
Measurement: single nucleotide polymorphism by microarray

Genes (293):
UXT, PIK3R4, CNTLN, CNNM3, HMGXB3, SEC63, OXCT1, RHPN2, PPIP5K2, ATP23, CCNDBP1, NUDT16, APBB1, TENM3, PDLIM5, TJP2, SETD2, CCNE1, MACF1, EN2, PSMA6, LETM1, BICRAL, ZFAND4, PTF1A,
TOR1B, PILRA, SLC23A2, HTATSF1, MBD6, PTK7, SSH2, STRIP1, AGRN, ZNF41, FASN, HS3ST1, CCDC93, RTN4RL1, TAF4B, ANKRD12, ZSCAN9, ENPEP, SNAP47, ATP1A3, ILDR1, HUNK, SERINC3, ITPR3, TP53,
DENND5B, WDFY3, ALDH16A1, LRFN5, RMP64, GALE, SDF4, POLR2A, GAREM2, SIN3A, ZNF664, DGCR8, RIF1, CHP1, GRIK3, UBR1, ATP6V1A, BOD1, COL4A2, VPS50, PPP1R3B, POU6F2, TMEM94, AGTPBP1, VAT1L,
PPP1R16A, ASRGL1, ANKHD1-EIF4EBP3, WNK2, TAF6L, NAV2, IGFN1, ATRX, HYCC1, NOAZFP, WASHC5, TXK, BTN2A1, HNRNPF, STX5, AFDN, HAUS5, CARMIL1, TIMM50, CUEDC2, HIVEP2, KLHL26, ZFYVE26, SNED1, RANGAP1,
UBE2J2, ZNF518B, TACC1, PSIP1, RFESD, TNFRSF11A, ZNF267, SLC2A12, KIF4A, KIF14, RGS14, KRCC1, SRBD1, KCMF1, TRIP11, TOX3, BBS1, TAB2, TOGARAM1, PCNT, RSAD1, STXBP5, ARL4D, NPHP4, PLPPR4,
ADIPOR2, TPGS1, ZNF703, MSL3, CAMTA2, USP37, IER5, KIF7, FN1, ARID5B, SPIRE2, PRR14L, LNPEP, BTBD2, EP300, OTUD6B, INTS1, PRPH, HIF1A, L3MBTL2, SYNCRIP, PHF3, MAST2, MTHFD1, PCM1,
RAD52, HNRNPM, TUSC3, NME7, ADCY5, PITPNM1, ZNF160, ESS2, CELF4, RBM12B, PGLS, NAT10, ZMIZ1, PPP4R3A, THRA, RWDD3, BLTP1, PIGG, GRIA1, WDR73, CELSR3, FKRP, TMEM201, NARS2, KIF4B,
PTGES2, VEZT, TP73, TIMELESS, LAMA5, C2orf42, PNPO, CALCB, LUZP2, DMAC2L, B4GALT5, USP39, ZDHHC11, PPIG, BDP1, FANCB, AXL, XPO1, GTF3C4, RUNX1T1, TECPR2, AIG1, AP2M1, ZNF598, NUP205,
ZNF165, CMTM8, CEP162, FAIM, STRN, TUBGCP5, CERS4, SRRM5, ANXA6, MAMSTR, SIK1, MICAL2, BSDC1, ARIH2OS, CCDC183, TLK1, NVL, PIGT, OAS3, MAST1, DYNC1I2, MYO15A, GOLGB1, RSBN1, ADCK2,
CKAP5, DYRK1A, PSMD1, TAF1A, HNRNPUL1, NINL, ZFHX2, SLC20A2, NBEAL2, NOP2, AGAP2, ZNF326, HEATR5A, FBXO41, KIAA0319L, RGMB, ATM, PDE4DIP, VKORC1, FMN1, FMNL3, SLC15A4, TNKS, STX6, RASAL1,
KMT2C, SIL1, TMEM147, RBM41, LTBP4, PTPN23, TELO2, SLC39A4, ZMYM6, RIPK1, UTRN, PCDH1, CAT, LRRK1, CRLS1, DFFA, RFX7, SCN9A, TOP1MT, WNK3, PCDHGB6, TNIK, DDI2, RRP7A, WDHD1,
BRD3, NUP210L, ATP9B, MAN2A2, NR1H2, USP24, NSRP1, MADD, PDCD7, PXDN, DNAJC2, TSC2, ANKHD1, KIAA1328, LEMD2, METTL25, PDZD7, ZNF614

Set: NCI-H187
